Organism: Sus scrofa
Source: Gene Ontology annotations
Aspect: biological process
Evidence codes: IEA electronic annotation

Genes annotated directly (1):
- FTSJ1 (FtsJ RNA 2'-O-methyltransferase 1): involved in, IEA

Further genes annotated to more specific terms (1):
- P4HTM (prolyl 4-hydroxylase, transmembrane)

GO term: tRNA nucleoside ribose methylation
The process that results in the modification of the sugar of a nucleoside in tRNA at the 2'O position.
Identifier: GO:0002128
Parent terms: is a tRNA methylation
Child terms with annotated genes: wobble position ribose methylation (2)
